Organism: Homo sapiens
Source: miEAA, GO Annotations indirect mature

microRNAs (202):
hsa-let-7c-5p, hsa-let-7e-5p, hsa-miR-1-5p, hsa-miR-100-5p, hsa-miR-101-3p, hsa-miR-103a-3p, hsa-miR-106b-5p, hsa-miR-107, hsa-miR-10a-5p, hsa-miR-10b-3p, hsa-miR-10b-5p, hsa-miR-1207-5p, hsa-miR-1267, hsa-miR-1277-5p, hsa-miR-128-3p, hsa-miR-1323, hsa-miR-134-3p, hsa-miR-142-3p, hsa-miR-149-3p, hsa-miR-16-5p, hsa-miR-17-5p, hsa-miR-181b-5p, hsa-miR-183-5p, hsa-miR-185-5p, hsa-miR-190a-3p,
hsa-miR-1913, hsa-miR-192-5p, hsa-miR-193b-3p, hsa-miR-2053, hsa-miR-20a-5p, hsa-miR-210-3p, hsa-miR-210-5p, hsa-miR-2110, hsa-miR-2115-3p, hsa-miR-214-3p, hsa-miR-215-5p, hsa-miR-218-5p, hsa-miR-22-3p, hsa-miR-223-5p, hsa-miR-24-3p, hsa-miR-25-3p, hsa-miR-28-5p, hsa-miR-29a-3p, hsa-miR-29b-2-5p, hsa-miR-29b-3p, hsa-miR-29c-3p, hsa-miR-300, hsa-miR-302a-5p, hsa-miR-30a-5p, hsa-miR-30b-5p,
hsa-miR-30c-5p, hsa-miR-30d-5p, hsa-miR-30e-5p, hsa-miR-3121-5p, hsa-miR-3156-3p, hsa-miR-3177-3p, hsa-miR-32-5p, hsa-miR-324-3p, hsa-miR-324-5p, hsa-miR-326, hsa-miR-331-3p, hsa-miR-335-3p, hsa-miR-335-5p, hsa-miR-33a-5p, hsa-miR-342-3p, hsa-miR-342-5p, hsa-miR-34a-5p, hsa-miR-3619-5p, hsa-miR-3621, hsa-miR-3622a-3p, hsa-miR-3622b-3p, hsa-miR-363-3p, hsa-miR-3658, hsa-miR-365a-3p, hsa-miR-365b-3p,
hsa-miR-367-3p, hsa-miR-373-3p, hsa-miR-375-3p, hsa-miR-378a-3p, hsa-miR-379-3p, hsa-miR-381-3p, hsa-miR-3937, hsa-miR-4271, hsa-miR-4286, hsa-miR-4290, hsa-miR-4301, hsa-miR-4306, hsa-miR-4325, hsa-miR-4330, hsa-miR-4471, hsa-miR-4474-3p, hsa-miR-4503, hsa-miR-4504, hsa-miR-4517, hsa-miR-4524a-3p, hsa-miR-4524b-3p, hsa-miR-455-3p, hsa-miR-4644, hsa-miR-4663, hsa-miR-4664-5p,
hsa-miR-4667-5p, hsa-miR-4668-5p, hsa-miR-4688, hsa-miR-4693-3p, hsa-miR-4700-5p, hsa-miR-4714-3p, hsa-miR-4716-3p, hsa-miR-4722-5p, hsa-miR-4725-3p, hsa-miR-4725-5p, hsa-miR-4728-5p, hsa-miR-4734, hsa-miR-4743-5p, hsa-miR-4749-3p, hsa-miR-4763-3p, hsa-miR-4768-3p, hsa-miR-4796-3p, hsa-miR-483-3p, hsa-miR-484, hsa-miR-486-3p, hsa-miR-495-3p, hsa-miR-5007-3p, hsa-miR-5011-5p, hsa-miR-509-3p, hsa-miR-511-3p,
hsa-miR-5189-3p, hsa-miR-520g-3p, hsa-miR-520h, hsa-miR-532-3p, hsa-miR-542-3p, hsa-miR-548a-3p, hsa-miR-548ar-3p, hsa-miR-548av-3p, hsa-miR-548az-3p, hsa-miR-548e-3p, hsa-miR-548f-3p, hsa-miR-548o-3p, hsa-miR-5583-3p, hsa-miR-5688, hsa-miR-5692a, hsa-miR-574-5p, hsa-miR-582-5p, hsa-miR-6069, hsa-miR-615-3p, hsa-miR-624-3p, hsa-miR-627-5p, hsa-miR-642a-3p, hsa-miR-642b-3p, hsa-miR-649, hsa-miR-6504-3p,
hsa-miR-6510-5p, hsa-miR-6516-3p, hsa-miR-6516-5p, hsa-miR-663b, hsa-miR-671-5p, hsa-miR-6721-5p, hsa-miR-6730-3p, hsa-miR-6743-5p, hsa-miR-6748-5p, hsa-miR-6749-3p, hsa-miR-6759-5p, hsa-miR-6765-3p, hsa-miR-6768-5p, hsa-miR-6780b-5p, hsa-miR-6782-5p, hsa-miR-6783-5p, hsa-miR-6785-5p, hsa-miR-6792-5p, hsa-miR-6793-5p, hsa-miR-6794-5p, hsa-miR-6823-5p, hsa-miR-6824-5p, hsa-miR-6825-5p, hsa-miR-6852-5p, hsa-miR-6867-5p,
hsa-miR-6883-5p, hsa-miR-7-1-3p, hsa-miR-7-2-3p, hsa-miR-7108-5p, hsa-miR-7112-5p, hsa-miR-7151-5p, hsa-miR-7160-5p, hsa-miR-744-5p, hsa-miR-761, hsa-miR-767-5p, hsa-miR-7703, hsa-miR-7851-3p, hsa-miR-8059, hsa-miR-8068, hsa-miR-8073, hsa-miR-8077, hsa-miR-8081, hsa-miR-8089, hsa-miR-877-5p, hsa-miR-888-3p, hsa-miR-92a-3p, hsa-miR-92b-3p, hsa-miR-93-3p, hsa-miR-93-5p, hsa-miR-937-5p,
hsa-miR-95-5p, hsa-miR-9500

microRNA set: SREBP signaling pathway (GO:0032933)
